Organism: Homo sapiens
Source: Harmonizome dataset GeneRIF Biological Term Annotations
Set type: biological term
Association: gene-biological term associations from literature-supported statements describing functions of genes
Measurement: association by literature curation

Genes (8):
CLOCK, DRD2, HCRT, IL6, MAOA, SPP1, TAC1, TNF

Gene list: sleepiness
